IRF5 (interferon regulatory factor 5)
Homo sapiens, ChEA3 tissue library, osteoblast

Content: genes co-expressed with the factor in samples of this tissue

Co-expressed genes (300):
CKMT1B, MCIDAS, NFE2L3, CKMT1A, MSLN, NUP210, HOXB4, ABI3, DIPK1B, KCNG3, CACNG6, PIK3AP1, RPRML, NLRP3, EMID1, PKN3, BCAN, HPCAL4, CPVL, SCN4B, ARHGAP40, ARAP2, NCAPD2, MYRF, RASGRF1,
FGFR4, SLC37A4, CGN, RP11-872D17.8, LARGE2, HERC5, SLC38A3, C1QL4, DUSP4, CADM4, VPS33A, MYO5C, KPNA2, KCNJ4, UCP2, PM20D2, SOX15, HID1, GYG2, VAMP8, CAMSAP3, NRGN, MACROH2A1, SYCP2L, ZYG11A,
CAPSL, MYBL2, MYBPC2, RAB15, IFNLR1, DENND1C, SCN5A, TIE1, AURKB, OAS3, CORO7, XRCC6, GABRD, EHD4, IL2RB, TSPAN33, KIF2C, CSAG2, KLHDC4, NUP93, HDAC3, MGAT5B, DMBT1, COL2A1, CRYGD,
ARL6IP1, MASTL, MEIOB, FANCI, LRRC61, DRD2, SOWAHA, QARS, OTX1, FMNL1, TP73, TRAP1, RIGI, NRTN, DUS3L, IFIT1, FAM169A, ENPP7P11, AIF1L, FANCG, RBBP4, DDX60, F11R, EFNA1, SACK1D,
GTF3C5, USP18, ROBO4, LIG1, INPP5J, RPS6KA1, MTMR8, ARRB1, JUP, PLS1, CHRNB1, GFRA3, FANCD2, UNG, PLK1, RBBP7, IFIT3, TNFRSF8, PKM, GTPBP1, TRAIP, NUP85, SEMA3G, MX1, TUBA1B,
PUDP, ALOX5, HOXB9, PTMA, PITX3, HERC6, NUP107, HMGN2, TUBB4A, RBPMS2, RP11-544M22.13, TOP2A, CCNB1, EFTUD2, CYP2S1, EZR, TUBB4B, NCAPH, LYPD6, AC097711.1, MCM2, BUB1, FLT4, AGBL5, EIF3D,
CDC25C, RACK1, ACTN2, IMPDH2, RACGAP1, CASS4, NDC1, F12, HNRNPC, RFX5, GAPDH, RPA1, KCNAB3, FOXA3, TMCC3, TIMELESS, SNRNP200, SLITRK3, NUSAP1, TPX2, RTN4R, CDK5RAP1, STOX1, WNK2, YBX2,
CLDN5, RUVBL2, EEF1A1, NPLOC4, NUP155, MCM7, TDRKH, XRCC5, CSTF1, IP6K1, NPFFR2, XRCC3, PSMD3, ADAM11, NUP88, KLHL23, SHMT1, HOXB7, CCNO, H2AX, CMTR1, RFC5, DEPDC1B, HDGF, GABRQ,
NDUFV1, PIK3CD, SBK2, RP11-793I11.1, KIF22, DNM2, ASF1B, UBE2C, DDX19B, DBF4B, BIRC5, INPP5D, ARHGAP19, MAP3K9, DHFR, FSD1, HASPIN, NUDT21, GCK, OAS2, EXOSC2, TP53, CEP85, GINS1, H1-10,
ULK4P3, PIM2, GART, BRME1, ELAC2, GRIP1, RFWD3, TESMIN, LAP3, RBMX, GOT2, PSME1, IL37, EEF1G, SPAG5, POLA2, CCNB2, PDE2A, ADAM8, PRKCQ, DHRS11, CDC20, PRPF8, APEH, UGT3A2,
HACL1, KIF4A, PFAS, MARCHF3, CSAG3, DHX30, PADI3, CDCA8, ENTREP2, SMARCB1, RECQL4, POLE3, RNF157, TRIM14, KIF20A, MTBP, VXN, MICB, GPS1, TACC3, PLCXD2, AP1M2, CEP72, UBA2, USP39,
SALL2, ILRUN, GRHL3, HOXB3, MSH2, RRM2, SLC22A31, RPL4, VANGL2, WRAP53, PRMT5, MCM3, HOXB5, LRRC45, SPTBN2, PPP2R5D, CLPSL2, CAPG, UBB, EED, BUB1B, PRF1, CHTF18, IFIT2, WDR62
